# WAY-304746

Organism: Homo sapiens
Source: Probes & Drugs

Targets (4):
- ALDH1A1 (aldehyde dehydrogenase 1 family member A1): biochemical pActivity 4.95
- FFP: biochemical pActivity 4.85
- HPGD (15-hydroxyprostaglandin dehydrogenase): biochemical pActivity 4.65
- MAPK1 (mitogen-activated protein kinase 1): biochemical pActivity 7.1
